Transcription factor: MYCN (MYCN proto-oncogene, bHLH transcription factor)
Species: Homo sapiens
Database: ChEA3, ReMap ChIP-seq library
Content: genes near the strongest ChIP-seq peaks of the factor, merged over experiments

Putative targets (1454):
MIDN, CIRBP, ATP5F1D, CBARP, MIR3619, CIRBP-AS1, FAM174C, JUNB, FASTK, SAMD11, MIR5684, TMUB1, AGAP3, CDK5, MIR4740, SLC4A2, PRR34, MIRLET7BHG, PRR34-AS1, PER1, PRDX2, BAHCC1, MIRLET7A3, KLF16, MIR6883,
ERF, MIR4763, MIRLET7B, VAMP2, NOC2L, MIR661, JMJD8, TMEM88, STUB1, RNASEH2A, KLHL17, IER2, STX10, RHOT2, CYB5D1, CIC, WDR90, RHBDL1, WDR24, METRN, FBXL16, ZBTB7B, LENEP, KDM6B, ASIC3,
CD151, ANTKMT, NTN3, CRACR2B, TBC1D24, LINC00899, RHOF, FLAD1, LINC01089, SETD1B, LRRC45, ANKRD13B, TTYH3, GSK3A, CENPX, REXO1, PNPLA2, SNORD118, CD248, TMEM107, MIR23A, FSCN1, MIR27A, MIR24-2, RAC3,
BORCS6, ISG20L2, METTL25B, PLEKHN1, GIT1, HAGHL, CCDC78, TRIM7, POLR2L, TRIM41, MIR4638, MAFK, TSPAN4, MRPL24, MIR4258, SNORA52, ASIC4, PUSL1, ACAP3, CKS1B, SHC1, MIR6727, PIDD1, RPLP2, MCRIP2,
EFNA2, INTS11, CPTP, METTL26, DCXR, HES7, MIR6768, ACTB, TAS1R3, TNRC18, CCND1, ZNF598, NPW, TMEM184A, ALYREF, MIR6787, PRRT2, RIN1, GMPPA, CRABP2, ANAPC11, SOX12, MALAT1, PRCD, MLLT10,
AURKB, NPB, RN7SL219P, LINC01962, MAZ, PAGR1, SKIDA1, PRCC, LINC01977, PHF23, MNT, GABARAP, SLC16A3, EFNA3, ARHGDIA, ABHD17A, NOTUM, ID1, MIR6808, MIR3193, TEDC2, NR1D1, LINC00324, ARID3A, MILIP,
MAFG, ASPSCR1, HOXD10, HOXD9, LINC01730, DVL2, MXRA7, HOXD11, CCDC106, TMEM105, PCYT2, PLEC, PTMA, HSPB1, NHERF2, ZC3H10, ESYT1, SYNGR3, PLEKHH3, CBX8, CDC25B, CENPB, FIBP, PYCR1, MYADML2,
HOXD12, NANOS3, WFIKKN1, TMEM151A, NFIC, MVP, CCDC85B, RPL41, P4HB, GFER, NOXO1, CCDC57, CXXC5-AS1, SIRT7, ALOXE3, MIR1244-1, PSMG3-AS1, MIR6726, PPP1R9B, ZNF581, SNORD96A, SSBP4, ZNF580, DVL1, YIF1A,
BEST2, CTSW, IRF2BPL, CBX4, KISS1R, HSP90AB1, SNORD95, CSNK1D, BRMS1, ELP5, CYGB, EFEMP2, SLC25A22, TLCD1, NEK8, DBN1, HOXD8, HEXIM1, PSMG3, CXXC5, MIR4653, CTDNEP1, AP1S1, LINC02288, KCNH2,
LINC01970, PANO1, FBXL15, JMJD6, METTL23, PSD, PDZD7, HOXD13, SFXN3, GATA2-AS1, MAPK12, CNTNAP1, MAPK11, SNORD4B, SPEF1, LMNA, PERM1, LINC00963, SAPCD2, SNORD42A, SGCA, RPS15, B4GAT1, VGF, MEX3A,
CFL1, APC2, RNY4P36, SNORD4A, PIEZO1, DAZAP1, ISG15, HES4, GPS1, NOL3, R3HDM4, ATP6V0C, LINC01775, PLEKHG2, LZTS2, CCR10, EIF4A1, RACK1, ENTPD2, HSF4, MIR4530, EFNA4, TBL3, UBTF, NRSN2,
IGF2BP3, SPAG7, SNORA48, RFNG, PLCB3, SNORD42B, MIR4647, MUS81, RARA-AS1, HEXIM2, IRF2BP2, UAP1L1, GADD45B, PPP1R14B, CDC42EP4, SOCS3, TUBB3, GPR137, CABLES1, ISYNA1, GPSM1, ADAP1, ZFP36, FOSL1, PFN1,
GATA2, NRSN2-AS1, AP4M1, DBP, MCM7, SNORD10, TBX2, MIR6864, CIAO3, TRADD, RPL23A, NDUFS8, CRIP1, ALDH3B1, SNORA67, FBXL8, MIR6865, MIR6875, ENO3, PIM3, TRIP6, U2AF2, CRIP2, FAAP20, ARHGAP45,
GAMT, PA2G4, ZNF213-AS1, ZNF784, CD68, HDAC10, ABCB8, MSL1, LMNB2, MRGBP, MIR324, PYGO2, LAMA5, TEDC1, RAB34, TCEA2, RNF151, SOX18, ZNF512B, PLXNB2, MIR6782, SNHG16, MXRA8, MIR106B, MIR93,
MIR7113, MIR25, SLC35B2, TMEM91, FKBP2, MAN1B1-DT, SRRT, ITGA3, MAN1B1, TGFB1, PRR7-AS1, MIR6821, EIF5A, CYB561, TMEM198, HOXB8, SNORA78, CHPF, HES1, SNHG9, SNORA70, RPS2, TUBGCP6, GET4, MC1R,
MIR4691, CLDN7, HOXD3, HOXB6, HOXB3, UBC, ATG9B, CHMP2A, MIR3188, TRIM28, MTSS2, TBX2-AS1, MPDU1, CUEDC2, MDK, LINC02875, SNORD1C, RN7SL525P, PRR7, CAMKK1, MIR6807, JUND, DNLZ, PLCD3, HMGA1,
COPS6, HOXD-AS2, RPL18, PPP1R27, AP5S1, NOS3, MIR5188, AGRN, SPHK2, MCRIP1, SMAD7, ABHD15, SLC33A2, CNPY4, HNRNPL, MATCAP1, UBE2M, NPDC1, SENP3-EIF4A1, CHD3, CEND1, TAF6, MZF1-AS1, RNU6-236P, MIR6737,
OGFR, ACBD4, PRR19, USP5, CDCA3, GSE1, SNORA64, S100A6, NAA38, UCKL1, C19orf25, CREB3L4, SAMD14, ZNF213, IL40, FLNC, SENP3, RPL10, DLG4, AMDHD2, OGFR-AS1, UNC93B1, VPS9D1-AS1, SLC2A4, C12orf57,
RNU7-1, SLC39A1, MFSD11, RNU6-384P, SPATA2L, MIR4688, SNORA10, TRAF4, GAPDH, CRTC2, MIR301B, CNIH2, SLC19A1, GPT, GPS2, CYP2W1, MIR130B, PRMT1, GADD45GIP1, YBX2, BBC3, EFNA1, MIR636, ATF4, ARVCF,
RECQL4, LRRC14, MIR4669, TANGO2, CCDC85C, PTPN6, RPS11, TP53I13, ZNF771, SKI, MIR6835, BSG, SNORD32A, SNORD33, SNORD34, SNORD35A, ZBTB45, S100A5, ABCA7, PAFAH1B3, GET3, RPL13A, LINC00315, EMD, MIR33B,
SEPTIN1, SNORD35B, MIR6777, PPFIA3, SNORD1B, C19orf73, CHRM4, RAD23A, ZNF628, IRF3, TRIM47, COX19, TCIRG1, SRSF2, SERPINE1, BCL2L12, PIP5KL1, DNAJB8, NDUFS7, UCKL1-AS1, ATP6V0B, TUBG2, VEGFB, NAT14, KRTCAP2,
TRIM46, SNORD1A, CA11, ARL16, CD7, SDF2L1, LINC01971, MIR92B, HGS, HDGF, EEF1G, LINC00482, ADAM15, MUC1, ATXN7L3, ST6GALNAC4, REEP6, PCSK4, ZCCHC3, SAMD10, NHERF1, EMILIN1, MIR3615, B4GALT2, PCOLCE,
BAIAP2, ACADVL, SNHG19, SNORD60, MIR146B, MRPL12, TRIR, SLC50A1, FSTL3, TRAF7, AHNAK, DPM2, PCOLCE-AS1, BAIAP2-DT, ZNF276, MIR6088, BAD, HNRNPF, MIR5088, LINC02048, RALGDS, EPHA2, UFSP1, DAND5, VPS9D1,
B3GNT9, DOK4, MIR6786, TUT1, ELN, MIR6515, POLR2E, MIR6747, NDUFB10, NES, WDR74, RNU2-2, CDT1, ZNF3, MIR3190, ACTG1, CCDC9, COL1A1, LINC00887, TPI1, SACK1E, SURF2, SURF1, TNFSF13, CALR,
MIR150, RN7SL215P, MIR4284, MBLAC1, FLNA, ZFP36L2, SCNN1D, PRPF6, CARD9, RNF126, MIR6813, DPH2, LINC00316, B9D2, CNN2, TAFAZZIN, PTMS, OAZ1, STIP1, KHK, LINC01126, JSRP1, PGP, MRPL43, DNAJC4,
MLF2, MIR3132, RPS21, SSC5D, SLC25A11, FLT3LG, TMC6, PPP1R35, GNB3, MIR3186, TWNK, DCST1-AS1, STX5, AURKAIP1, DNASE1L1, DNAJB12, NACC1, PDLIM2, S100A3, MIR671, GJC2, RNF167, ADISSP, FTL, KIF22,
SNORD36C, DNAJB8-AS1, C8orf58, MACROD1, SNORD36A, EXOC3L1, EVX2, ABHD14B, PDLIM7, ACY1, SNORD36B, INTS1, TBX6, SNORD24, MRPL28, SREBF1, HOXB9, SLC29A1, PROCA1, INF2, LINC00677, SOX15, SNORD3J, RNU6-2, DPM3,
JTB, ANKZF1, MTA2, ATG9A, S100A4, TNFAIP2, TMEM259, RAI1, RPL7A, TMC8, TRMT1, MED22, WBP2, MAF1, BRICD5, RN7SL619P, PDXP, E4F1, ABCB6, ATN1, NCOR2, LIN7B, IGF2BP1, OST4, WNT7B,
SELENOO, EEF2, RPL3L, LINC01629, HOXB5, SYNGR2, MGAT4B, OXLD1, ABHD14A-ACY1, PDE4A, CDH24, FSCN2, CCDC137, SQSTM1, FARSA, SLC25A10, DCST2, DCST1, PCBP4, PRPSAP1, TMEM129, RN7SL385P, TACC3, LRRC24, MIR1915HG,
STX1A, MIR4648, HCN2, COL9A3, LRRC23, RGS19, CDC37, BCL11A, MIR181C, TNPO2, NFKBIE, TONSL, DUS1L, TRPT1, E2F4, KCNK4, SLC12A9-AS1, CLCF1, FOSB, FAM89B, OPRL1, IQCN, COASY, WDR97, HAND2-AS1,
SLBP, FCGRT, MIR181D, TLE6, ZNRD2, ZNRD2-DT, RPS19BP1, HM13-AS1, MIR339, NUDT22, PPP1R16A, NEAT1, LINC01786, MXI1, SHARPIN, LRCH4, FLNC-AS1, ATP6V1F, LSM4, ST6GALNAC6, SLC1A5, CYC1, GUK1, SNORD37, LGALS1,
MIR1915, TRIM52, STK40, FBXL19, ISOC2, TRIM52-AS1, FBXL19-AS1, DENND4B, GLB1L, STK16, MAP2K3, CHPF2, PDXK, FOXH1, MOSPD3, PIH1D1, GNB1, GATD1, BCKDK, TRIB3, ALDH16A1, SNORA80C, PPP4C, HOXB-AS4, CDKN2D,
CELSR1, RNU6-993P, TRIM65, LINC02870, ADM5, ROM1, ZFTRAF1, KIFC2, ZNF526, MIR6753, GPR146, UBE2J2, NAT16, RAB25, SNHG7, RNF208, EML3, EHBP1L1, ZCWPW1, DEDD2, SURF4, RHBDF2, ID3, STK11, P3H3,
CDK4, MARCHF9, GPX4, SNORA17A, STKLD1, KRI1, MEPCE, YPEL3, FBXO24, PDGFRB, HSD17B1, RABL6, C8orf82, ABHD14A, TRABD, TSC2, RAB1B, LIF, NDOR1, LAG3, TMEM203, SPACDR, EEF1A2, RPL29, GIGYF1,
EMC9, HAND2, RPS16, FARSA-AS1, CYSRT1, ANKMY1, SBNO2, NAT9, CTF1, MLX, ALDOA, SLC38A12, SCAMP4, KAT8, TPRN, SUPT5H, CEMP1, ERCC1, CBX2, MIR152, CCDC183-AS1, IBA57-DT, PWWP2B, LFNG, WDR38,
RNPEPL1, ADAT3, ZNF865, LAMTOR2, TUBA4B, IBA57, BCL7C, CCDC24, PSME1, NTHL1, CCDC183, TNS3, MIR200CHG, MIR7703, PDE6G, CAMTA2, DENND6B, TMEM141, RNF31, GRINA, TBC1D17, PSME2, MIR3178, RNU6-1238P, CCDC9B,
RCOR2, SMCR2, RNU6-927P, MYMX, ZNF775, UBQLN4, MIR200C, MIR762, CPT1C, ZNF48, CYP27B1, MKNK2, COPZ2, CATSPERZ, CDC34, DDIT4, NFKB2, DDIT4-AS1, RNF224, C20orf96, TONSL-AS1, CCDC187, LTBP3, SNORD22, MIEF1,
MIR141, TMEM250, HOXA-AS3, MIR4754, PPIL2, PIK3R2, U2AF1L4, RPS5, PSENEN, PKM, CCAR2, NACC2, PHPT1, HOXA4, SMIM29, PTCH1, EEF1AKMT3, PNKP, SPHK1, DPP7, MIR4710, MLST8, AKT1S1, RN7SL236P, GREP1,
GPAA1, RPS7, CCDC116, SNORD30, FUT7, MBD3, SMCR5, PBXIP1, NT5C, LIN37, FITM1, GZMM, IFI30, CALML6, MAMDC4, MIR1181, PGAP6, IGFLR1, LRRC25, ESRRA, NEURL4, ACHE, CARM1, MINCR, METTL1,
SLC34A3, MAML3, ZNF837, LAMA5-AS1, PKMYT1, SNORD28, CCNL2, ZNF358, MIR6893, RN7SL657P, B3GAT3, NRL, MED29, LINC00205, TRMT2A, MIR612, CASKIN1, SNORD27, PAF1, TOR4A, MRPL20, REX1BD, ID2-AS1, ID2, POFUT2,
HMGN4, ANP32E, PPM1N, TILAM, MRPS34, SNORD26, EME2, SNAPC4, RXRA, DCAF11, LINC02166, NME3, LINC02139, MIR4722, PCGF1, SNORD25, SNORA77B, MIR6847, MTX1, SNHG1, RNU2-17P, ZDHHC8, BAX, UNC13D, SLC3A2,
IER5, MIR196A1, FOXK2, LDB1, ABHD15-AS1, APRT, PTOV1-AS2, ENO2, PEAR1, PEAK3, DUSP28, OVCA2, RANBP1, MCOLN1, FIZ1, TUSC2, TUBB2B, NOL12, TM7SF2, THBS3, SECTM1, PSMG4, CDK6, RPL35, MPG,
RHBDF1, MIR132, HRC, GTF2IRD1, MIR4321, H2BC26, DDA1, ARPC5L, MIR212, DOT1L, ZNHIT2, AP3D1, CLBA1, H2AC25, PRSS8, OGFOD2, NR2F6, EXOSC4, AJM1, NRARP, AHNAK2, RNF225, FAAP100, TLX2, MIR4316,
PHGR1, ZMIZ1-AS1, TUBB4B, FGF22, TLE3, MZF1, MIR4666A, PTBP1, RAMP1, MIR6816, ZMIZ1, PPDPF, ABHD8, SLC17A7, C11orf68, MRPL53, RASSF1-AS1, PFAS, TRMT61A, SLC25A39, AMH, MPND, PDK2, SLC38A2, HOXB7,
REEP4, MEIS2, STAP2, LKAAEAR1, TIMP2, YDJC, PRKCZ-AS1, DRAP1, KAZALD1, TMEM145, C1QTNF1-AS1, PHF13, CTC1, OSM, DNASE1L2, MAST1, LINC01311, NARF-IT1, MIR1229, HYAL2, MTA1, LBX2, IFFO1, ABCA2, RNA5SP383,
NAGLU, SAP25, LBX2-AS1, LIF-AS1, TTC31, EDF1, RNU6-118P, MOGS, MIR4749, CCDC142, LINC02874, LINC00592, GLI4, RTN2, P3H4, TMEM52, FKBP10, MIR10B, KLHL21, PIAS4, SPSB2, VMA22, RN7SKP239, IMP4, ZNF524,
SLC25A1, AGBL5-IT1, SEMA3B-AS1, GNB2, FOXO3, LINC02560, RAB13, SERTAD3, HOXA5, RNA5SP392, SEMA3B, SCARNA12, BCOR, RN7SL473P, TPGS1, ADAMTSL5, LINGO3, VKORC1, ADM, EXOC3L4, SFTPC, DIPK1B, GPR84, PPRC1, C1QTNF1,
COLEC11, DCTPP1, HIC1, BMI1, LGI3, PSMB11, LTBP4, IRF9, POP7, INAFM1, ZNF584, RN7SL104P, HOXB4, CKB, RAB26, DLX1, BABAM1, AXIN1, ZNF696, MIR10A, PTOV1-AS1, MYCNOS, CLDN6, MIR425, RN7SL600P,
LINC02908, CCN1, HOXD4, GRIN3B, UBA52, ARID1A, RASSF1, NDUFAF3, ZMYND10-AS1, MIR191, TBC1D10C, KIF26A, LINC01836, MIF4GD, FERMT3, RTBDN, TMEM151B, DYNC1H1, DLX2, GRAMD4, CERK, HOXA-AS2, MT-TG, MT-ND3, VPS28,
CTU2, RNF166, DISP2, DLX2-DT, TLCD3B, MT-TR, REPIN1, TNFRSF12A, MT-ND4L, MT-CO3, CLDN9, CANT1, DLX3, MYL11, FHOD1, MYCN, MT-ND4, MRPL38, MT-ATP6, MT-ATP8, MRPL34, MT-TK, HSPB6, PTOV1, LOXL1-AS1,
SPACA4, PROSER3, RNF223, MT-CO2, MT-TD, MT-TS1, IER5L, NUBP2, CD63, PPP1R3E, PKN1, MIR4257, TK1, MRPL49, MT-TH, RARA, DAPK3, MT-TS2, GRIN1, AFMID, MT-TL2, ARRDC1, PLK3, MT-ND5, JADE2,
DDAH1, MT-CO1, MT-TY, MT-TC, THOC6, DALRD3, MT-TN, PTPN18, TLE5, NUTF2, TRPM4, SCYL1, MT-TA, BCL2L2-PABPN1, MT-TW, INSRR, SERTAD1, PRRT4, FAM131A, FAU, H2AX, TBC1D10B, HR, AK1, HCFC1R1,
MT-ND2, MT-TM, MT-TQ, AMPD3, GALE, MT-TI, MIR5695, SNAPC2, SIX5, TOB2, CENPT, PMPCA, POLRMT, ENTR1, MIR4292, MT-ND1, RDH5, WBP1, MT-TL1, SSNA1, NHLRC4, PIGQ, C2CD2L, ANAPC2, SNORD41,
TNFSF12-TNFSF13, ELN-AS1, MICALL2, LIN28B, NFIX, SLC25A19, ZMYND10, LOXL1, MIR4686, DDX39A, ITGA7, MIR647, BLOC1S1, THAP11, ZNF205, RN7SL380P, LINC00659, MIR4505, KCNK7, BEST4, POLM, TNFSF12, ZMYND19, RAI1-AS1, DQX1,
INO80B-WBP1, ARL6IP4, MRPL58, EEF1AKMT4-ECE2, INO80B, ADAMTSL4-AS1, INAFM2, ALG3, SYCE2, ELMO3, SLC38A10, LYPLA2, RAB40C, LSM10, TH, TGFBR3L, CYB561D2, NXF1, MYL6B, HTRA2, NARF-AS1, MCM2, TPRA1, NPRL2, GP1BA,
KCTD2, ETFB, UNC5C, PLEKHJ1, ADAMTSL4, LAMTOR4, LCN10, MT-ND6, LTO1, THEM6, SIGMAR1, MT-TE, AUP1, MT-CYB, PPP1R13L, ARMC7, CIMIP2A, MSLN, GALT, ANKLE1, TSC22D4, LINC01270, DEF8, DM1-AS, MIR7976,
POLR1G, RNU6-362P, USHBP1, LSM7, SPPL2B, VASP, H4C8, KRT80, BMP1, SURF6, MT-RNR2, SF3A2, RNA5SP233, CTXN1, MT-TV, RN7SL265P, GPR162, ZBTB5, USP21, SH3BP1, ITPKC, DLL4, BGN, RN7SL477P, PAQR4,
LASP1, HAUS7, SLC27A5, PPAN, MIR7108, PPAN-P2RY11, COMMD3-BMI1, COQ8B, RN7SL356P, NOL4L-DT, PDPK1, CA14, GYS1, GJD3, S100A2, MAP1LC3B, PHB2, ZNF629, SNORD105, FLYWCH1, WDR6, RUVBL2, SH3BP2, ECH1, EMG1,
HOMEZ, PLOD1, PSMB5, MIR6789
